Organism: Gallus gallus
Source: Gene Ontology annotations
Aspect: biological process
Evidence codes: IEA electronic annotation

Genes annotated directly: involved in, IEA (5):
BLM, GEN1, RMI1, RMI2, TOP3A

Further genes annotated to more specific terms (2):
EME1 XRCC3

GO term: resolution of DNA recombination intermediates
The cleavage and rejoining of intermediates, such as Holliday junctions, formed during DNA recombination to produce two intact molecules in which genetic material has been exchanged.
Identifier: GO:0071139
Synonyms: resolution of recombination intermediates
Parent terms: is a DNA metabolic process; part of DNA recombination
Child terms with annotated genes: resolution of mitotic recombination intermediates (3)
